# Fetal Development-L2-Liver-Megakaryocytes

Organism: Homo sapiens
Source: Enrichr library Azimuth 2023
Set type: marker genes of a cell type
Resource: https://azimuth.hubmapconsortium.org/

Genes (9):
- HBG2 (hemoglobin subunit gamma 2)
- PF4 (platelet factor 4)
- AFP (alpha fetoprotein)
- HBA2 (hemoglobin subunit alpha 2)
- ITGA2B (integrin subunit alpha 2b)
- HBA1 (hemoglobin subunit alpha 1)
- MED12L (mediator complex subunit 12L)
- ALB (albumin)
- ITGB3 (integrin subunit beta 3)
